Organism: Homo sapiens
Source: ChEA3 tissue library, urinary
Content: genes co-expressed with the factor in samples of this tissue

Co-expressed genes (300):
COL26A1, SSBP3, MEX3A, ZNF423, MFAP2, MAGED4B, PKDCC, FBN3, SMO, NR2F1, MDK, NFATC4, PCDHGC3, EFNB3, FOXC2, EFS, CNTFR, RCOR2, ST8SIA2, PLEKHG2, GPR173, C20orf96, REC8, DLG4, PIANP,
SYNGAP1, SELENOV, B4GALNT4, EMID1, WT1, DBN1, RTL5, LRRC4B, PLPPR3, PAX2, MARCKSL1, AC009336.19, HOXD10, ITM2C, NREP, ROR2, PTMS, PTOV1, TGIF2, SIX5, KDM2B, UNCX, FGD1, WASF3, CLIP3,
PTK7, PBX2, CDH20, COL9A1, UNC5C, CPXM1, IL17RD, ADAMTS7, DTX3, JPH4, BRSK1, COL13A1, TCF7L1, NAB2, HOXD11, ZSCAN1, ZCCHC3, GPC3, LYPD1, ETV4, ARHGAP33, PIP4K2B, SMARCD3, DGKK, PCDHB15,
PLCG1, SLC32A1, STMN1, IP6K2, BCL9, HEPH, DCHS1, HOXC4, SLIT1, PCBP4, HOXD4, KLHL14, COL2A1, HOXD9, TSPOAP1, NR2F2, SPSB4, ZMYM3, RAB34, CACHD1, FBXL7, SIX2, PABPN1, TRIL, GABBR1,
DPYSL4, ATN1, SHC2, EVL, FAM171A2, ADGRL1, FGFR1, MEST, DPP10, GLI1, EYA1, CRIPTOP7, NECTIN2, MATCAP1, AUTS2, GDNF, ZNF300, SALL1, ADAMTS10, NNAT, NCAM1, SMARCD1, NDN, HOXC6, MEIS1,
HOXC10, ZNF362, ZNF618, ECEL1, WDR86, ATAT1, DDAH2, ZBTB46, GPX7, ITGA8, KCNH2, NUP58P1, SAMD11, IGF2BP2, HOXC5, CCDC74B, HOXA5, NLGN2, CD276, NEO1, SSBP4, VANGL2, SEMA6C, GRIK5, IL11RA,
TTC28, MEOX1, SOX12, BOC, AKAP8L, PLEKHG4B, AGER, ERF, TENM4, HOXB5, FGF17, INPP5F, MAGED2, ALDH1A2, KCNN1, CDH24, SRF, SLC22A17, JUND, COL9A2, DOC2B, ARHGEF40, FAM171A1, SEPTIN6, PRRT2,
BMPER, CHST1, GAL3ST3, RNF144A, BAHCC1, LRP4, RP11-281O15.7, DISP3, H1-10, MMP23B, FIZ1, KNDC1, TSC2, PCED1A, ROBO2, MACROH2A2, PRR36, PATZ1, DNMT3A, SOBP, FZD7, CCDC88C, APEX1, ZMAT4, RP11-1212A22.4,
PACS2, ZNF521, ADAMTS15, WDR6, TMEM100, EBF4, GLT1D1, RP11-524C21.1, ZBTB5, DPP6, CCDC8, CRTC1, C2CD4C, ANO8, C1QTNF4, COPG2, TMEM98, TMEM132D, ZNF467, ZSCAN18, RP11-57G22.1, LZTS1, ZNF135, H2BW2, ZNF496,
AMPH, MMP23A, ZNF516, PRSS50, TBKBP1, USP42, ZNF532, CTXN1, ADGRA2, CACNB3, SCARF2, DNM1, ZNF251, MAGEL2, EIF3L, UNC5B, CASP9, AC138969.4, PNMA8A, CA11, NPIPP1, EHMT2, ELFN1, XXYLT1, SHD,
CTBP2, ARGLU1, RP11-440D17.2, FBXO10, UBE2I, NES, FZD2, GIGYF1, GNB3, DMPK, IGDCC3, SCUBE3, MIB2, MSI1, RP11-129O7.2, GTF2IRD1, PNMA3, CUL7, OR51A9P, MLLT1, MXRA8, KCNE5, NPAS4, ADGRG2, DCC,
EFEMP2, DENND5B, TRPM5, UBE2E3, CROCC, NPIPA1, MEIS2, ELAVL4, HNRNPA0, NOL4L, CACNA2D2, LPAR2, MAMSTR, RBFOX2, SERPINH1, NPR2, NOVA1, TRIM45, NYNRIN, FAM156B, CENPT, RPS27P25, UNK, UBE2R2, COL11A2

Transcription factor: TEAD2 (TEA domain transcription factor 2)
